organelle assembly
Homo sapiens, Gene Ontology annotations

The aggregation, arrangement and bonding together of a set of components to form an organelle. An organelle is an organized structure of distinctive morphology and function. Includes the nucleus, mitochondria, plastids, vacuoles, vesicles, ribosomes and the cytoskeleton. Excludes the plasma membrane.

Identifier: GO:0070925
Parent terms: is a organelle organization; is a cellular component assembly
Child terms with annotated genes: autophagosome assembly (77); acrosome assembly (29); phagolysosome assembly (16); female pronucleus assembly (1); male pronucleus assembly (2); multivesicular body assembly (32); cilium assembly (342); extracellular exosome assembly (1); postsynaptic specialization assembly (15); membraneless organelle assembly (353); melanosome assembly (19); spine apparatus assembly (1)
Aspect: biological process
Further genes annotated only to more specific terms: 859
Evidence codes: IDA direct assay; IMP mutant phenotype; ISS sequence or structural similarity

Genes annotated directly (6):
- STX7 (syntaxin 7): involved in, IDA PMID:21438968
- ABCA3 (ATP binding cassette subfamily A member 3): involved in, ISS
- GORASP2 (golgi reassembly stacking protein 2): involved in, IMP PMID:22523075
- YTHDF2 (YTH N6-methyladenosine RNA binding protein F2): involved in, IDA PMID:31292544
- YTHDF1 (YTH N6-methyladenosine RNA binding protein F1): involved in, IDA PMID:31292544
- YTHDF3 (YTH N6-methyladenosine RNA binding protein F3): involved in, IDA PMID:31292544
